Signature: Breast_Martin09_485genes
Species: Homo sapiens
Database: GeneSigDB
Description: Table S1. Differently expressed genes in the LCM-dissected tumor epithelium comparing African-American and European-American breast cancer patients African-Americans (n = 18) versus European-Americans (n = 17; reference)
Tissue: Breast
Study organism: Human
Platform: affy_U133A
Source paper: PMID 19225562, TableS11

Genes (428):
GINS1, PSMD3, CCNE2, PDIA5, TMEM121, ADH1B, ABLIM3, PTPRK, ITM2C, RAD51AP1, DAPL1, SRPRA, TMEM158, TCP1, IGHA1, SACM1L, APOL6, TSPYL5, SMARCA4, FASTKD4, ITPR3, MELK, PSMC2, TTK, PRC1,
YWHAQ, IGLC2, TSLIG3A, VEGFA, IGLV3-19, CDKN2A, TRAK1, IGKV1-13, PSPH, EFEMP1, TBC1D5, BUB1, NOL6, KRT7, ABHD2, GGH, MRPL42, GLT8D1, PHGDH, ZMYND11, CDH1, ABCA8, APBA2, AC040173.1, SLC49A3,
HLA-DQA1, HIP1R, MAN1C1, ZNF277, TAP1, NME1-NME2, COLEC12, FNBP1L, MTAP, MAN2B2, POU2AF1, FABP4, CDC20, MLLT3, NEK3, COL9A3, UBAP2, BIRC5, CDC25A, EIF3B, GSTT1, APP, SLC35F2, CENPA, ZIC1,
TBC1D8, HSD17B4, CFAP69, ZNF302, CEP57, CXCL11, CLK1, TSPAN4, TMED2, OAS1, GABBR1, PTBP3, SYT17, ISG15, MRPL2, JPT1, RPIA, IGKV3-20, VASH2, PDHA1, GCH1, AL928654.7, UBE2N, MED24, IGKC,
GMNN, NAT10, SHMT2, DNM1L, RSAD2, PSMD12, E2F5, SSR1, BPGM, USP4, SPAG5, RBM14, KIF4A, MAST4, GLI3, SERBP1, SNED1, PSMB9, VCP, SF3B1, PAICS, FABP7, PPARD, UROD, GSDMB,
ENOSF1, QDPR, FHL1, MBNL2, TFDP1, ECT2, IGHM, AGK, MRPL19, FTSJ3, CCNA2, ALDH3A2, FOXM1, PLAAT1, ACP5, GALNT3, YY1, IGLJ3, MTFR1, MAD2L1, PPAT, U2AF2, KIF20A, COL13A1, GABBR2,
SEZ6L2, SCGB2A1, KIAA1549L, AL109749.1, PARP12, NAIP, AOX1, RIGI, ZC3HAV1, RRM2, PDE4A, ETFA, DSG2, TSR1, NDC80, ETV5, HNRNPA3, ACTR3B, DNAJC15, LRPAP1, NRIP3, TAP2, SCUBE2, BTN3A2, MPZL2,
MYBL1, ISG20, CD302, SRSF6, ZHX3, RPL13, SDC1, MYNN, PLCH1, MOAP1, PPIG, TSPAN31, S100P, TENT5A, GNB5, ZBED4, AGTR1, ACACB, SLC25A10, SAT1, PRP4K, CAPRIN1, RPS19, TRPV6, KLHL2,
GLUL, SINHCAF, EHF, EFHC1, RP11-111F16.2, MAOA, RSRP1, SIAH1, NENF, FBXO5, EIF5B, PTS, NBN, VPS37B, OLFM1, ABCF1, TYMP, CAPN6, LMNB1, SOX11, DPP8, EZH2, HMGA1, TMEM127, EPCAM,
CHD7, KRT81, CYBRD1, TOR1AIP1, HYI, SYCP2, IFIH1, EPHA4, STAT1, TOP2A, PADI2, HMGB3, KDM1A, EIF5, FGF13, C14orf132, WSB2, IGHD, CHRD, CCNI, F8, TNXA, GNE, MANBA, NR4A2,
STYK1, PTPRN2, ASAP2, CCDC47, KRT16, PDIA6, TMPO, STAP2, SPCS3, DHRS1, IDS, CFD, MRPS12, LEPR, IL6R, B4GALT5, DACH1, SOS1, H2BC11, DLGAP5, SSBP1, IGLL5, MCM4, RB1, TSPAN8,
RRAS2, RNASE4, DBF4, IDUA, MPPE1, CARM1, CEP55, TRIAP1, RETREG2, HLA-DQB1, CMC4, ILF3, LPAR1, CBS, BUB1B, IGLL3P, RAPGEF3, FBXO16, CDC37L1, SF3B3, ATP2C1, CCT6A, ZBTB38, THBD, PLAA,
PUS7, IL13RA1, TOPORS, AC096579.7, TIMM23, CDH3, PPA1, UBE2C, AC084031.1, SLC7A1, NPM3, SLC5A6, DSC2, ZNF688, PLAGL1, SNX1, SLC39A7, ODC1, CRYBB2, CHEK1, GARS1, XK, FBL, CD47, FOXK2,
HCFC1R1, MTHFD2, KIF11, CCNB1, CCDC59, FMOD, GMDS, UBE2I, MR1, EIF3M, IDO1, ZBTB5, IL1R1, PTP4A2, ME3, MT1X, ARF4, MYO10, LANCL2, IGHV4-61, LRIF1, TMEM132A, LAPTM4B, RCOR3, SLC30A1,
RTCA, MAP3K12, STAG2, ADCY9, AK2, RPP40, SOX4, RP11-700P18.1, GADD45G, HNMT, NLGN4X, NUP205, SPP1, TRAF5, DDX17, SMARCD3, MIR650, AURKA, C1GALT1, STOM, MEOX2, SH3BGRL, BNIP3L, SLC7A5, GPX4,
DUSP14, ESPL1, FRAT2, MLH1, TES, CYP2J2, CDC42BPA, SLC27A3, TBC1D31, FAM20B, PEX6, DUT, JCHAIN, TM2D1, JADE3, ICAM3, ITPR1, RAB13, ATP6AP2, FOLH1, CRYL1, MORC2, ECM1, AMFR, IGHGP,
RNU1-1, DDIT4, ASAH1, APOL1, FRMD4B, PPM1G, SPATA20, CKS2, CXCL10, TRPC1, MCM2, TDRD3, MARCKSL1, ZNF331, REPS2, FOS, ZNF281, MAF, DSP, CYCS, OSBPL8, GAPVD1, MT2A, SRPK1, CCL5,
GGCT, OAS2, RMI1
